Organism: Danio rerio
Source: Gene Ontology annotations
Aspect: biological process
Evidence codes: IBA biological aspect of ancestor

Genes annotated directly (2):
- spire1a (spire-type actin nucleation factor 1a): involved in, IBA
- spire2 (spire-type actin nucleation factor 2): involved in, IBA

GO term: polar body extrusion after meiotic divisions
The cell cycle process in which two small cells are generated, as byproducts destined to degenerate, as a result of the first and second meiotic divisions of a primary oocyte during its development to a mature ovum. One polar body is formed in the first division of meiosis and the other in the second division; at each division, the cytoplasm divides unequally, so that the polar body is of much smaller size than the developing oocyte. At the second division in which a polar body is formed, the polar body and the developing oocyte each contain a haploid set of chromosomes.
Identifier: GO:0040038
Parent terms: is a meiotic cytokinesis; part of female meiotic nuclear division
